Organism: Homo sapiens
Source: Harmonizome dataset HMDB Metabolites of Enzymes
Set type: metabolite
Association: protein-metabolite associations by manual literature curation
Measurement: association by literature curation

Genes (101):
- AASDH (aminoadipate-semialdehyde dehydrogenase)
- ACAA1 (acetyl-CoA acyltransferase 1)
- ACAA2 (acetyl-CoA acyltransferase 2)
- ACAD10 (acyl-CoA dehydrogenase family member 10)
- ACAD11 (acyl-CoA dehydrogenase family member 11)
- ACAD8 (acyl-CoA dehydrogenase family member 8)
- ACAD9 (acyl-CoA dehydrogenase family member 9)
- ACADL (acyl-CoA dehydrogenase long chain)
- ACADM (acyl-CoA dehydrogenase medium chain)
- ACADS (acyl-CoA dehydrogenase short chain)
- ACADSB (acyl-CoA dehydrogenase short/branched chain)
- ACADVL (acyl-CoA dehydrogenase very long chain)
- ACBD3 (acyl-CoA binding domain containing 3)
- ACBD4 (acyl-CoA binding domain containing 4)
- ACBD5 (acyl-CoA binding domain containing 5)
- ACBD6 (acyl-CoA binding domain containing 6)
- ACBD7 (acyl-CoA binding domain containing 7)
- ACOT1 (acyl-CoA thioesterase 1)
- ACOT11 (acyl-CoA thioesterase 11)
- ACOT2 (acyl-CoA thioesterase 2)
- ACOT4 (acyl-CoA thioesterase 4)
- ACOT7 (acyl-CoA thioesterase 7)
- ACOT8 (acyl-CoA thioesterase 8)
- ACOT9 (acyl-CoA thioesterase 9)
- ACOX1 (acyl-CoA oxidase 1)
- ACOX2 (acyl-CoA oxidase 2)
- ACOX3 (acyl-CoA oxidase 3, pristanoyl)
- ACOXL (acyl-CoA oxidase like)
- ACSBG1 (acyl-CoA synthetase bubblegum family member 1)
- ACSBG2 (acyl-CoA synthetase bubblegum family member 2)
- ACSF2 (acyl-CoA synthetase family member 2)
- ACSF3 (acyl-CoA synthetase family member 3)
- ACSL1 (acyl-CoA synthetase long chain family member 1)
- ACSL3 (acyl-CoA synthetase long chain family member 3)
- ACSL4 (acyl-CoA synthetase long chain family member 4)
- ACSL5 (acyl-CoA synthetase long chain family member 5)
- ACSL6 (acyl-CoA synthetase long chain family member 6)
- ACSM1 (acyl-CoA synthetase medium chain family member 1)
- ACSM2A (acyl-CoA synthetase medium chain family member 2A)
- ACSM2B (acyl-CoA synthetase medium chain family member 2B)
- ACSM3 (acyl-CoA synthetase medium chain family member 3)
- ACSM4 (acyl-CoA synthetase medium chain family member 4)
- ACSM5 (acyl-CoA synthetase medium chain family member 5)
- ACSM6 (acyl-CoA synthetase medium chain family member 6)
- AGPAT1 (1-acylglycerol-3-phosphate O-acyltransferase 1)
- AGPAT2 (1-acylglycerol-3-phosphate O-acyltransferase 2)
- AGPAT3 (1-acylglycerol-3-phosphate O-acyltransferase 3)
- AGPAT4 (1-acylglycerol-3-phosphate O-acyltransferase 4)
- AGPAT5 (1-acylglycerol-3-phosphate O-acyltransferase 5)
- ALDH6A1 (aldehyde dehydrogenase 6 family member A1)
- AWAT1 (acyl-CoA wax alcohol acyltransferase 1)
- AWAT2 (acyl-CoA wax alcohol acyltransferase 2)
- BAAT (bile acid-CoA:amino acid N-acyltransferase)
- BCKDHA (branched chain keto acid dehydrogenase E1 subunit alpha)
- BCKDHB (branched chain keto acid dehydrogenase E1 subunit beta)
- BRD1 (bromodomain containing 1)
- DBI (diazepam binding inhibitor, acyl-CoA binding protein)
- DBT (dihydrolipoamide branched chain transacylase E2)
- DGAT1 (diacylglycerol O-acyltransferase 1)
- DGAT2 (diacylglycerol O-acyltransferase 2)
- DGAT2L6 (diacylglycerol O-acyltransferase 2 like 6)
- ECI2 (enoyl-CoA delta isomerase 2)
- FABP2 (fatty acid binding protein 2)
- FABP3 (fatty acid binding protein 3)
- FAR1 (fatty acyl-CoA reductase 1)
- FAR2 (fatty acyl-CoA reductase 2)
- GCDH (glutaryl-CoA dehydrogenase)
- GLYAT (glycine-N-acyltransferase)
- GLYATL1 (glycine-N-acyltransferase like 1)
- GLYATL2 (glycine-N-acyltransferase like 2)
- GNPAT (glyceronephosphate O-acyltransferase)
- GPAM (glycerol-3-phosphate acyltransferase, mitochondrial)
- GPAT2 (glycerol-3-phosphate acyltransferase 2, mitochondrial)
- GPAT3 (glycerol-3-phosphate acyltransferase 3)
- GPAT4 (glycerol-3-phosphate acyltransferase 4)
- HADHA (hydroxyacyl-CoA dehydrogenase trifunctional multienzyme complex subunit alpha)
- HADHB (hydroxyacyl-CoA dehydrogenase trifunctional multienzyme complex subunit beta)
- IVD (isovaleryl-CoA dehydrogenase)
- LCLAT1 (lysocardiolipin acyltransferase 1)
- LIPC (lipase C, hepatic type)
- LPCAT1 (lysophosphatidylcholine acyltransferase 1)
- LPCAT3 (lysophosphatidylcholine acyltransferase 3)
- LPCAT4 (lysophosphatidylcholine acyltransferase 4)
- MECR (mitochondrial trans-2-enoyl-CoA reductase)
- MOGAT1 (monoacylglycerol O-acyltransferase 1)
- MOGAT2 (monoacylglycerol O-acyltransferase 2)
- MOGAT3 (monoacylglycerol O-acyltransferase 3)
- NUDT7 (nudix hydrolase 7)
- PECR (peroxisomal trans-2-enoyl-CoA reductase)
- PPARA (peroxisome proliferator activated receptor alpha)
- PPARD (peroxisome proliferator activated receptor delta)
- PPARG (peroxisome proliferator activated receptor gamma)
- SCD (stearoyl-CoA desaturase)
- SLC27A1 (solute carrier family 27 member 1)
- SLC27A2 (solute carrier family 27 member 2)
- SLC27A3 (solute carrier family 27 member 3)
- SLC27A4 (solute carrier family 27 member 4)
- SLC27A5 (solute carrier family 27 member 5)
- SOAT1 (sterol O-acyltransferase 1)
- SOAT2 (sterol O-acyltransferase 2)
- TRMO (tRNA methyltransferase O)

Gene set: Undecanoyl-CoA
A medium-chain fatty acyl-CoA that results from the formal condensation of the thiol group of coenzyme A with the carboxy group of undecanoic acid. (Chemical Entities of Biological Interest Ontology, CHEBI_78176)
Link: http://www.hmdb.ca/metabolites/HMDB13114
